GO term: nuclear-transcribed mRNA catabolic process, non-stop decay
Species: Xenopus laevis
Database: Gene Ontology annotations
Description: The chemical reactions and pathways resulting in the breakdown of the transcript body of a nuclear-transcribed mRNA that is lacking a stop codon.
Identifier: GO:0070481
Synonyms: non-stop decay; non-stop mRNA decay; nonstop mRNA decay; nuclear-transcribed mRNA breakdown, non-stop decay; nuclear-transcribed mRNA catabolism, non-stop decay; nuclear-transcribed mRNA degradation, non-stop decay
Parent terms: is a nuclear-transcribed mRNA catabolic process
Aspect: biological process
Evidence codes: IEA electronic annotation

Genes annotated directly (1):
- pelo.L (pelota homolog L homeolog): acts upstream of or within, IEA
